Lymphocyte cells, Bladder
Homo sapiens, singleCellBase

Subtypes: T lymphocytes
Papers: Intratumoral CD4 + T Cells Mediate Anti-tumor Cytotoxicity in Human Bladder Cancer
Tissue: Bladder

Markers, PMID 32497499 (1):
- CD4 (CD4 molecule)
